GO term: CENP-A containing chromatin
Species: Mus musculus
Database: Gene Ontology annotations
Description: The specialized chromatin located in the centromeric core region or the entire centromeric region in organisms with point centromeres, which is enriched for CENP-A-containing nucleosomes. This chromatin forms a 3-dimensional structure which provides a platform for kinetochore assembly and microtubule attachment.
Identifier: GO:0061638
Synonyms: centromeric core region chromatin; chromatin containing CENP-A
Parent terms: is a chromatin; part of chromosome, centromeric core domain
Child terms with annotated genes: CENP-A containing nucleosome (13)
Aspect: cellular component
Evidence codes: IDA direct assay; IEA electronic annotation

Genes annotated directly (1):
- Cenpa (centromere protein A): located in, IDA PMID:14519686; IEA

Further genes annotated to more specific terms (12):
- H2ac7 (H2A clustered histone 7)
- H2ac13 (H2A clustered histone 13)
- H2bc21 (H2B clustered histone 21)
- H2ac11 (H2A clustered histone 11)
- H4c1 (H4 clustered histone 1)
- H2ac4 (H2A clustered histone 4)
- H2ac6 (H2A clustered histone 6)
- H2ac24 (H2A clustered histone 24)
- H2ac23 (H2A clustered histone 23)
- H2ac8 (H2A clustered histone 8)
- H2ac15 (H2A clustered histone 15)
- H2ac22 (H2A clustered histone 22)
